# presumptive ventral entopeduncular nucleus

Organism: Danio rerio
Source: Alliance of Genome Resources curated wild-type expression
Aspect: zebrafish anatomy

Portion of tissue that is presumed to give rise to the  entopenduncular nucleus.

Genes expressed here (2):
- dre-mir-153a (microRNA 153a): (Larval:Day 5, RNA in situ) PMID:17711588
- mir454a (microRNA 454a): (Larval:Day 5, RNA in situ) PMID:17711588

Identifier: ZFA:0005910
Parent terms: is a embryonic structure
